Organism: Homo sapiens
Source: Enrichr library Metabolomics Workbench Metabolites 2022
Set type: enzymes and proteins linked to a metabolite
Resource: https://www.metabolomicsworkbench.org/

Genes (10):
- HK2 (hexokinase 2)
- ISYNA1 (inositol-3-phosphate synthase 1)
- HK3 (hexokinase 3)
- GCK (glucokinase)
- G6PD (glucose-6-phosphate dehydrogenase)
- GPI (glucose-6-phosphate isomerase)
- G6PC3 (glucose-6-phosphatase catalytic subunit 3)
- PGM1 (phosphoglucomutase 1)
- PGM2 (phosphoglucomutase 2)
- HK1 (hexokinase 1)

Gene set: beta-D-Glucose 6-Phosphate
